Organism: Mus musculus
Source: Mouse Genome Informatics, Mammalian Phenotype annotations of single-gene genotypes

Genes whose perturbation gives this phenotype (15):
- Amelx (amelogenin, X-linked): Amelx<tm1Msnd>/Amelx<tm1Msnd> PMID:16707492; Amelx<Rgsc888>/Y PMID:20067920
- Chuk (conserved helix-loop-helix ubiquitous kinase): Chuk<tm1Mka>/Chuk<tm1Mka> PMID:14960276
- Eda (ectodysplasin-A): Eda<Ta>/Y PMID:5893447
- Edar (ectodysplasin-A receptor): Edar<Dl-slk>/Edar<+> PMID:270322; Edar<Dl-slk>/Edar<Dl-slk> PMID:270322
- Edaradd (EDAR associated via death domain): Edaradd<cr>/Edaradd<cr> PMID:5893447
- Enam (enamelin): Enam<tm1.1Jcch>/Enam<+> PMID:18252720
- Fam20a (FAM20A, golgi associated secretory pathway pseudokinase): Fam20a<tm1Lex>/Fam20a<tm1Lex> PMID:22732358
- Grem2 (gremlin 2, DAN family BMP antagonist): Grem2<tm1Lex>/Grem2<tm1Lex> PMID:24686385
- Lrp4 (low density lipoprotein receptor-related protein 4): Lrp4<tm2Her>/Lrp4<tm2Her> PMID:20018657
- Lrp6 (low density lipoprotein receptor-related protein 6): Lrp6<Cd>/Lrp6<Cd> PMID:5893447
- Nkx2-3 (NK2 homeobox 3): Nkx2-3<tm1Rph>/Nkx2-3<tm1Rph> PMID:12141427
- Sostdc1 (sclerostin domain containing 1): Sostdc1<tm1Nit>/Sostdc1<tm1Nit> PMID:16179481
- Sp6 (trans-acting transcription factor 6): Sp6<tm1Yoya>/Sp6<tm1Yoya> PMID:18156176; Sp6<tm1.1Ibmm>/Sp6<tm1.1Ibmm> PMID:18297738
- Spry2 (sprouty RTK signaling antagonist 2): Spry2<tm1.1Mrt>/Spry2<tm1.1Mrt> PMID:16890158
- Wnt10a (WNT family member 10A): Wnt10a<tm1.1(KOMP)Vlcg>/Wnt10a<tm1.1(KOMP)Vlcg> PMID:25629078; Wnt10a<tm1.1Smr>/Wnt10a<tm1.1Smr> PMID:28589954

Phenotype: abnormal molar cusp morphology
any structural anomaly of an elevation or mound on the crown of a molar tooth making up a part of the occlusal (masticatory) surface
Identifier: MP:0030457
Parent terms: is a abnormal molar crown morphology
